Organism: Homo sapiens
Source: Harmonizome dataset GO Cellular Component Annotations 2015
Set type: cellular component

Genes (7):
PEX2 PAF1 LEO1 RTF1 CDC73 SKIC8 CTR9

Set: cdc73/paf1 complex
A multiprotein complex that associates with RNA polymerase II and general RNA polymerase II transcription factor complexes and may be involved in both transcriptional initiation and elongation. In Saccharomyces the complex contains Paf1p, Cdc73p, Ctr9p, Rtf1p, and Leo1p. (Gene Ontology, GO_0016593)
Link: http://amigo.geneontology.org/amigo/term/GO:0016593
